hereditary sensory and autonomic neuropathy type 1
Rattus norvegicus, Rat Genome Database disease ontology annotations

A hereditary sensory and autonomic neuropathy characterized by slowly progressing, prominent, predominantly distal sensory loss and autonomic disturbances with juvenile or adult onset and autosomal dominant inheritance.

Identifier: DOID:0070162
Synonyms: hereditary sensory and autonomic neuropathy type I; hereditary sensory neuropathy type 1; hereditary sensory neuropathy type I; HSAN1; HSN1
Parent terms: is a hereditary sensory and autonomic neuropathy; is a autosomal dominant disease
Child terms with annotated genes: hereditary sensory and autonomic neuropathy type 1A (1); hereditary sensory neuropathy type 1F (1); hereditary sensory neuropathy type 1D (1); hereditary sensory and autonomic neuropathy type 1C (1); hereditary sensory neuropathy type 1E (1)
Evidence codes: ISO sequence orthology

Genes annotated directly (1):
- Sptlc1 (serine palmitoyltransferase, long chain base subunit 1): ISO from ClinVar PMID:11242106

Further genes annotated to more specific terms (4):
- Atl1 (atlastin GTPase 1)
- Atl3 (atlastin GTPase 3)
- Dnmt1 (DNA methyltransferase 1)
- Sptlc2 (serine palmitoyltransferase, long chain base subunit 2)
